pumilio-response element binding
Mus musculus, Gene Ontology annotations

Binding to a region of RNA containing a Pumilio-response element element. The consensus sequence for the element is UGUAAAUA.

Identifier: GO:0062104
Synonyms: PRE binding
Parent terms: is a RNA binding
Aspect: molecular function
Evidence codes: IDA direct assay

Genes annotated directly (1):
- Pum2 (pumilio RNA-binding family member 2): enables, IDA (occurs in brain) PMID:30735131
